Organism: Rattus norvegicus
Source: Rat Genome Database disease ontology annotations
Evidence codes: ISO sequence orthology

Genes annotated directly (1):
- Spata22 (spermatogenesis associated 22): ISO from ClinVar; ISO from OMIM

Disease: spermatogenic failure 96
A spermatogenic failure characterized by male infertility due to nonobstructive azoospermia with reduced numbers of spermatocytes and no spermatids seen in testicular tissue, resulting from apparent arrest of spermatogenesis at the zygotene stage, that has material basis in homozygous mutation in the SPATA22 gene on chromosome 17p13.
Identifier: DOID:0070725
Synonyms: SPGF96
Parent terms: is a autosomal recessive disease; is a spermatogenic failure
